Organism: Homo sapiens
Source: TransmiR v3, ChIP-seq

Level 1: binding at a predicted promoter (4):
hsa-mir-12136, hsa-mir-4793, hsa-mir-7-3, hsa-mir-4485

Transcription factor: SOX18 (SRY-box transcription factor 18)
